# SC-954 (CDC2)

Organism: Homo sapiens
Source: Harmonizome dataset NURSA Protein Complexes
Set type: protein complex
Association: protein-protein complex associations by identification of protein in complex recovered using IP-MS
Measurement: protein complex by immuno-precipitation followed by mass spectrometry

Genes (189):
ACTG1, ACTG2, ADNP, AHNAK, AKAP8L, API5, ARCN1, ATP2B2, BACH2, C4B, CBX3, CCAR2, CCDC32, CCT2, CCT3, CCT4, CCT7, CCT8, CDC5L, CDK15, CDK18, CDK3, CDK9, CHAMP1, CHD4,
CNOT1, CNOT6, COPG1, CRBN, CTNND1, DCD, DCTN1, DCTN2, DCTN3, DDB1, DDX17, DDX39A, DDX3X, DDX5, DDX6, DLAT, DNAH1, DNAJA2, DROSHA, DSP, DYNLL2, EEF1A1, EEF1A2, EEF1B2, EIF4A1,
EIF4A2, EIF4A3, EXOC6, FAAP100, FANCB, FANCL, FASN, FGR, FIP1L1, FLNA, FLRT3, GATAD2B, GRB10, GTF2I, GTF3C3, GTF3C5, H2AC7, H2BC10, H4C1, HCFC1, HDAC1, HNRNPK, HNRNPM, HNRNPU, HSP90AA1,
HSP90AB1, HSPA1A, HSPA1B, HSPA1L, HSPA2, HSPA5, HSPA6, HSPA8, HSPB1, HUWE1, IPO5, IQGAP1, KHDRBS1, KIF11, KIF23, KPNB1, LMNA, LMO7, LRP2, LRRC8B, LTB4R2, LUC7L2, MAD1L1, MAP2K2, MATR3,
MTA2, MYH9, NACA, NCOR1, NDRG1, NELFB, NLN, NUFIP1, NUMA1, NUP153, PARP1, PCBP1, PCBP2, PCBP3, PDCD10, PHB2, PHGDH, POGZ, POLD2, POLDIP3, POLR3D, PPIB, PRDX1, PRKDC, PRPF19,
PTBP1, PTBP2, PUF60, RACGAP1, RANGAP1, RBM25, RBM39, RFC4, RFX3, RIF1, RNF216, RPA2, RPL11, RPL22, RPS3, RPS8, RUVBL1, RUVBL2, S100A9, SCG2, SET, SF3A1, SH3TC1, SHCBP1, SKP1,
SMCHD1, SP1, STIP1, SUB1, SYNCRIP, TCOF1, TOP2A, TOX4, TPM4, TPR, TRIM28, TRMT112, TTN, TUBA1B, TUBA1C, TUBA3E, TUBA4A, TUBB, TUBB2A, TUBB4B, TUBB6, TUBB7P, TUBGCP2, TXN, U2AF1,
U2AF2, UBA52, UBQLN4, UBR5, VIM, WAPL, XRCC6, YWHAG, YY1, ZMYM4, ZNF148, ZNF644, ZNF662, ZNHIT3
